cyclin/CDK positive transcription elongation factor complex (GO:0008024)
Rattus norvegicus, miEAA, GO Annotations indirect mature

microRNAs (1):
- rno-miR-9a-5p
